Organism: Homo sapiens
Source: Harmonizome dataset DISEASES Curated Gene-Disease Association Evidence Scores
Set type: disease
Association: gene-disease associations by integrating evidence from manual literature curation
Measurement: association by literature curation

Genes (48):
ANO5 B3GALNT2 B3GNT1 CAPN3 CAV3 CLCN1 CNBP COL6A1 COL6A2 COL6A3 CRPPA DAG1 DES DMPK DNAJB6 DPM1 DPM2 DPM3 DYSF EMD FKRP FKTN GMPPB H2AC11 ITGA7
LAMA2 LARGE1 LMNA MYOT PABPN1 PLEC POMGNT1 POMGNT2 POMK POMT1 POMT2 RXYLT1 SGCA SGCB SGCD SGCG SYNE1 SYNE2 TCAP TMEM43 TRAPPC11 TRIM32 TTN

Gene list: muscular dystrophy
A myopathy is characterized by progressive skeletal muscle weakness degeneration. (Human Disease Ontology, DOID_9884)
